Relations of Homo sapiens PELO in curated interaction databases, through Pathway Commons

PELO interacts with ABCD3 (IntAct/BioGRID) [PMID 17353931]; ADRM1 (HPRD) [PMID 16990800]; AIFM1 (IntAct/BioGRID) [PMID 17353931]; AMBRA1 (BioGRID) [PMID 30166453]; BAG3 (IntAct) [PMID 32814053]; BAP1 (BioGRID) [PMID 35446349]; BRD1 (BioGRID) [PMID 31753913]; CCNF (BioGRID) [PMID 33729478]; CDC5L (IntAct/BioGRID) [PMID 20467437]; CDK9 (BioGRID) [PMID 27684187]; CFTR (IntAct) [PMID 36012204]; CIC (BioGRID) [PMID 29844126]; CIT (BioGRID) [PMID 31586073]; CLPP (BioGRID) [PMID 32628020]; CLUAP1 (BioGRID) [PMID 29615496]; CUL3 (IntAct/BioGRID) [PMID 21145461, 35563538]; DCLRE1B (HPRD) [PMID 16990800]; DHRS9 (HPRD) [PMID 16990800]; DNAJB11 (BioGRID) [PMID 33961781]; DYNLT1 (IntAct/BioGRID) [PMID 32296183]; E2F1 (BIND) [PMID 12808131]; ECT2 (BioGRID) [PMID 22990118]; EFTUD2 (BioGRID) [PMID 28515276]; EGFR (BioGRID) [PMID 24797263]; EGLN3 (BioGRID) [PMID 26972000].
PELO interacts with EIF3G (IntAct/BioGRID) [PMID 20406461]; EIF5 (BioGRID) [PMID 35831314]; ELOC (HPRD) [PMID 16990800]; EP300 (BioGRID) [PMID 33742100]; FANCI (BioGRID) [PMID 17353931]; FAS (BioGRID) [PMID 34917906]; FGFR1 (IntAct) [PMID 32814053]; FLNA (IntAct/BioGRID) [PMID 32296183, 32814053]; FZR1 (BioGRID) [PMID 33306668]; G3BP1 (BioGRID) [PMID 26777405]; GNB2 (BioGRID) [PMID 37689310]; HACD3 (IntAct/BioGRID) [PMID 17353931]; HAX1 (IntAct/BioGRID) [PMID 20406461]; HBS1L (IntAct/BioGRID) [PMID 25416956, 31515488, 32296183]; HDAC6 (BioGRID) [PMID 23703321]; HEATR1 (BioGRID) [PMID 17353931]; HIF1A (BioGRID) [PMID 27320910]; HNF4A (BIND) [PMID 14988562]; HSCB (IntAct/BioGRID) [PMID 28380382]; HSPA1A (BioGRID) [PMID 32687490]; HSPA1B (BioGRID) [PMID 32687490]; HSPA7 (BioGRID) [PMID 32687490]; HSPA8 (BioGRID) [PMID 27684187]; HSPB1 (IntAct/BioGRID) [PMID 25277244, 32814053]; HTRA4 (IntAct/BioGRID) [PMID 31470122].
PELO interacts with HTT (IntAct) [PMID 32814053]; ICAM1 (IntAct) [PMID 32814053]; IFI16 (IntAct/BioGRID) [PMID 25665578]; JUN (IntAct) [PMID 25609649]; KAT5 (IntAct) [PMID 32814053]; KIF1B (IntAct) [PMID 32814053]; KRTAP12-2 (IntAct/BioGRID) [PMID 32296183]; L3MBTL1 (IntAct/BioGRID) [PMID 24981860]; LMBR1L (BioGRID) [PMID 31073040]; LMO3 (IntAct/BioGRID) [PMID 32296183, 32814053]; LMO4 (IntAct/BioGRID) [PMID 32296183]; MAPT (IntAct) [PMID 35063084]; MAT2A (IntAct) [PMID 32814053]; MCM7 (IntAct/BioGRID) [PMID 17353931]; MDC1 (BioGRID) [PMID 22990118]; MEOX2 (BioGRID) [PMID 32296183]; MICOS13 (IntAct) [PMID 17353931]; MSH6 (HPRD) [PMID 16990800]; MYC (IntAct/BioGRID) [PMID 17314511, 29467282]; MYG1 (IntAct) [PMID 32814053]; MYO1D (IntAct/BioGRID) [PMID 17353931]; NAP1L1 (HPRD) [PMID 16990800]; NEFL (IntAct) [PMID 32814053]; NOP56 (BioGRID) [PMID 26344197]; NR2C2 (BioGRID) [PMID 30463901].
PELO interacts with P2RY6 (IntAct/BioGRID) [PMID 30833792]; PARP1 (BioGRID) [PMID 35013556]; PAXIP1 (BioGRID) [PMID 22990118]; PCBP1 (BioGRID) [PMID 27684187]; PIH1D1 (BioGRID) [PMID 28515276]; PIK3R3 (IntAct/BioGRID) [PMID 25814554]; PLEKHA4 (BioGRID) [PMID 31091453]; POC1A (IntAct/BioGRID) [PMID 26638075]; POC1B (IntAct/BioGRID) [PMID 26638075, 33961781, 37689310]; PPIA (IntAct) [PMID 32814053]; PRKCA (IntAct) [PMID 32814053]; PRKCB (IntAct/BioGRID) [PMID 31980649]; PRKN (BioGRID) [PMID 35256949, 35509820]; PRMT6 (IntAct/BioGRID) [PMID 23455924]; PRPS1 (IntAct) [PMID 32814053]; PSMA2 (HPRD) [PMID 16990800]; PSMA3 (HPRD) [PMID 16990800]; PSMA5 (HPRD) [PMID 16990800]; PSMA6 (HPRD) [PMID 16990800]; PSMA7 (HPRD) [PMID 16990800]; PSMB1 (HPRD) [PMID 16990800]; PSMB7 (HPRD) [PMID 16990800]; PSMC1 (HPRD) [PMID 16990800]; PSMC2 (HPRD) [PMID 16990800]; PSMC3 (HPRD) [PMID 16990800].
PELO interacts with PSMC4 (HPRD) [PMID 16990800]; PSMC5 (HPRD) [PMID 16990800]; PSMC6 (HPRD) [PMID 16990800]; PSMD11 (HPRD) [PMID 16990800]; PSMD12 (HPRD) [PMID 16990800]; PSMD13 (HPRD) [PMID 16990800]; PSMD2 (HPRD) [PMID 16990800]; PSMD4 (IntAct/HPRD) [PMID 16990800]; PSMD6 (HPRD) [PMID 16990800]; PTEN (BioGRID) [PMID 26561776]; RAB3GAP1 (BioGRID) [PMID 35831314]; RAD23A (HPRD) [PMID 16990800]; RAD23B (HPRD) [PMID 16990800]; RCL1 (HPRD) [PMID 16990800]; RECQL4 (BioGRID) [PMID 29229926]; RIGI (BioGRID) [PMID 32513696]; RIPK4 (IntAct/BioGRID) [PMID 26972000]; RUFY1 (BioGRID) [PMID 36282215]; RUVBL1 (IntAct/BioGRID) [PMID 17353931]; SEPTIN9 (BioGRID) [PMID 34079125]; SERF2 (HPRD) [PMID 16990800]; SETDB1 (IntAct) [PMID 32814053]; SLC16A11 (IntAct) [PMID 28666119]; SLC25A1 (BioGRID) [PMID 27684187]; SLC25A12 (IntAct/BioGRID) [PMID 17353931].
PELO interacts with SMARCA4 (BioGRID) [PMID 26344197]; SMYD2 (IntAct/BioGRID) [PMID 24981860]; SNAI1 (BioGRID) [PMID 29331416]; SPRTN (BioGRID) [PMID 33567341]; SRPX (IntAct/BioGRID) [PMID 20406461]; TAF1 (BIND) [PMID 12808131]; TIMM50 (IntAct/BioGRID) [PMID 17353931]; TIPARP (BioGRID) [PMID 35439318]; TP53BP1 (BioGRID) [PMID 22990118]; TRIM33 (BioGRID) [PMID 31753913]; TRIM55 (IntAct/BioGRID) [PMID 31391242]; TRIM63 (BioGRID) [PMID 31391242]; TRIM66 (BioGRID) [PMID 31753913]; TRIM67 (BioGRID) [PMID 36215168]; UBE2O (BioGRID) [PMID 36273042]; UBQLN2 (BioGRID) [PMID 30442662]; USP14 (BioGRID) [PMID 30425250]; WFS1 (IntAct) [PMID 32814053]; XPO1 (BioGRID) [PMID 26673895]; YBX3 (BioGRID) [PMID 26344197]; YWHAG (IntAct) [PMID 32814053]; ZBTB38 (BioGRID) [PMID 29490077]; ZKSCAN1 (BioGRID) [PMID 24981860]; ZRANB1 (BioGRID) [PMID 35944360].